Organism: Homo sapiens
Source: KEA3, STRING library
Content: functional partners from STRING

Associated proteins (1755):
A1BG-AS1, AATF, ABCB1, ABCB4, ABCG2, ABI1, ABI2, ABI3, ABTB1, ACACB, ACP5, ACTB, ACTG1, ADAM12, ADAMDEC1, ADCY8, ADGRA1, ADM2, ADRA1B, AGMAT, AGRN, AGTR2, AGXT, AGXT2, AICDA,
AIF1L, AIRE, AK7, AKAP4, AKT1, AKT2, AKT3, ALB, ALG1, ALG11, ALG1L1P, ALG1L2, ALG2, ALYREF, AMACR, AMH, ANKHD1, ANKRD17, ANKRD49, ANXA5, APAF1, APBB1, APC, APC2, APEX1,
APOBEC1, APP, APPL1, AR, ARF1, ARF3, ARF4, ARF5, ARF6, ARFIP2, ARHGEF7, ARIH1, ARL1, ARL10, ARL11, ARL13B, ARL14, ARL15, ARL16, ARL17A, ARL17B, ARL3, ARL4A, ARL4C, ARL4D,
ARL5A, ARL5B, ARL5C, ARL6, ARL8A, ARL8B, ARL9, ARPC2, ARRB2, ASCL2, ASF1A, ASNSD1, ASS1, ATAD1, ATAD2B, ATF1, ATF2, ATF3, ATG16L1, ATG16L2, ATG7, ATM, ATP7A, ATR, ATXN2,
ATXN2L, ATXN3, AURKA, AXIN1, AXIN2, AZGP1, AZI2, BACE1, BAG2, BAZ1A, BBOX1, BCL10, BCL2, BCL2A1, BCL2L1, BCL2L11, BCL3, BCL6, BCLAF1, BDNF, BECN1, BIRC2, BIRC3, BIRC5, BIRC6,
BIRC7, BIRC8, BLM, BLNK, BLOC1S2, BMI1, BMP10, BMP15, BMP2, BMP3, BMP4, BMP5, BMP6, BMP7, BMP8A, BMP8B, BNIP2, BPTF, BRCA1, BRCA2, BSN, BTK, BTRC, BUB1B-PAK6, C8A,
C8B, CABYR, CACNA1A, CACNA1B, CACNA1C, CACNA1D, CACNA1E, CACNA1F, CACNA1S, CACUL1, CACYBP, CALD1, CALM1, CALM2, CALM3, CAPN7, CAPZA1, CAPZA2, CARD10, CARD11, CARD14, CARD19, CARD8, CARD9, CASK,
CASKIN2, CASP1, CASP10, CASP3, CASP5, CASP6, CASP7, CASP8, CASP8AP2, CASP9, CAT, CAV1, CBL, CBLB, CBLC, CBX1, CBX3, CBX5, CCL19, CCL2, CCL3, CCL5, CCNB1, CCND1, CCNE1,
CCNY, CCR6, CCRL2, CD14, CD180, CD19, CD1D, CD2, CD247, CD27, CD276, CD28, CD3D, CD4, CD40, CD40LG, CD44, CD47, CD74, CD80, CD82, CD86, CD8A, CDC34, CDC37,
CDC37L1, CDC42, CDC73, CDH13, CDH17, CDH2, CDK11B, CDK14, CDK16, CDK18, CDK19, CDK2, CDK3, CDK4, CDK6, CDKN1A, CDKN1B, CDKN2A, CDKN3, CDS2, CEACAM6, CEBPA, CEBPB, CEBPG, CEPT1,
CERS1, CETN1, CFL1, CFL2, CFLAR, CFTR, CHD4, CHEK1, CHKA, CHKB, CIBAR2, CIITA, CISH, CITED2, CKAP5, CLDN23, CLEC2L, CLEC3B, CLEC4E, CLIC2, CLIC4, CLIC5, CLIC6, CLIP4, CLK1,
CLK2, CLK4, CLSPN, CLTC, CLU, CNEP1R1, CNOT6, CNOT6L, COIL, COLEC12, COMMD1, COMMD7, COMMD9, COPB1, COPS3, COPS5, COQ10B, CORT, CPLANE2, CPNE3, CPOX, CPSF3, CREB1, CREBBP, CREM,
CRK, CRKL, CRP, CSF1, CSF2, CSF2RA, CSF3, CSNK1E, CSNK1G3, CSNK2A1, CSNK2B, CSRP2, CTAG1A, CTAG1B, CTAG2, CTBP2, CTLA4, CTNNB1, CTTNBP2, CUEDC2, CUL1, CUL2, CUL3, CWF19L1, CXCL1,
CXCL10, CXCL11, CXCL12, CXCL8, CXCL9, CXCR3, CXCR4, CYCS, CYLD, CYP2C9, CYP3A4, CYTIP, DAB1, DAB2, DAB2IP, DDX21, DDX24, DDX39A, DDX39B, DDX3X, DDX41, DDX5, DDX50, DEFA5, DEFA6,
DEFB4A, DEFB4B, DERL1, DERL2, DERL3, DHTKD1, DHX15, DHX16, DHX29, DHX36, DHX40, DHX58, DIABLO, DICER1, DIRAS1, DIRAS2, DIRAS3, DIS3L, DKC1, DLG1, DLG2, DLG3, DLG4, DLG5, DLGAP1,
DMC1, DNAJA1, DNAJB1, DNAJC10, DNAJC27, DNMT3A, DNMT3B, DNMT3L, DOK1, DOK2, DOK3, DOK4, DOK5, DOK6, DOK7, DOT1L, DPM1, DPYS, DSTN, DSTYK, DTYMK, DUSP1, DUSP10, DUSP12, DUSP3,
DUSP5, DUSP6, DUSP7, DUSP8, DVL1, DVL2, DVL3, DYNC1H1, DYNC1I2, DYRK1B, E2F1, E2F2, E2F3, EDA, EDA2R, EDAR, EDARADD, EDN1, EEF1A2, EEF1G, EFNA1, EFNA2, EFNA3, EFNA4, EFNA5,
EFNB1, EFNB2, EFNB3, EFR3A, EGF, EGFLAM, EGFR, EGLN3, EGR1, EHBP1, EHMT2, EIF2AK2, EIF4A1, EIF4A2, EIF4B, EIF4E, EIF4E2, EIF4EBP1, EIF4G1, EIF4G2, EIF4G3, ELAC2, ELAVL1, ELF1, ELF4,
ELP1, ELP3, ENTPD7, ENTR1, EP300, EPO, EPOR, EPS15, EPS8, EPS8L2, ERAS, ERBB2, ERBIN, ERC1, ERCC3, ERH, ERLEC1, ERLIN1, ESR1, ETNK1, ETNK2, ETS1, ETV1, EXOC2, EXOC3L4,
EYA1, EYS, EZH2, F10, FADD, FAM174C, FANCA, FAS, FASLG, FBXL19, FBXO24, FBXO42, FBXW11, FBXW4, FBXW7, FCGR2A, FDPS, FERMT3, FGD3, FGF8, FGFR2, FGFR4, FHL2, FKBP10, FKBP11,
FKBP14, FKBP15, FKBP1A, FKBP1B, FKBP1C, FKBP2, FKBP3, FKBP4, FKBP5, FKBP6, FKBP7, FKBP8, FKBP9, FLG, FLNA, FLT3, FMN1, FMNL1, FMR1, FN1, FNDC3A, FOS, FOSB, FOSL1, FOXN3,
FOXO1, FOXO3, FOXO4, FOXO6, FOXP3, FRAS1, FRAT1, FRAT2, FREM2, FRMPD2, FRS2, FRS3, FSIP1, FSIP2, FUT2, FYB1, G3BP2, G6PD, GADD45B, GAK, GAPDH, GATA3, GATA4, GATA5, GBP1,
GDF1, GDF10, GDF11, GDF15, GDF2, GDF3, GDF5, GDF6, GDF7, GDF9, GEM, GHITM, GLDC, GLS2, GMFB, GNAI1, GNAI2, GNAI3, GNAO1, GNMT, GNS, GOPC, GPN2, GPSM1, GPT,
GRAP, GRAP2, GRAPL, GRB2, GRHL3, GRID2IP, GRIP1, GRIP2, GRK1, GRK2, GRK3, GRK4, GRK5, GRK6, GRK7, GSPT1, GSPT2, GTF2B, GTPBP4, GYS1, GYS2, GZMB, H2AC18, H2AC20, H2AZ1,
H3-3A, H3-4, H3-7, H3C14, H3C3, H3C4, H3C6, H4C1, H4C11, H4C12, H4C13, H4C14, H4C15, H4C16, H4C2, H4C3, H4C4, H4C5, H4C6, H4C8, H4C9, HACE1, HDAC1, HDAC4, HELLS,
HELZ2, HEY1, HGS, HIF1A, HIPK2, HIPK3, HLA-DRB1, HMGB1, HNF1B, HNF4A, HNRNPA1, HNRNPA2B1, HOXC8, HPGDS, HPN, HRAS, HSP90AA1, HSP90AB1, HSP90B1, HSPA12B, HSPA14, HSPA1A, HSPA1B, HSPA4, HSPA5,
HSPA8, HSPA9, HSPB1, HSPB2, HSPB3, HSPBAP1, HSPBP1, HSPG2, HTRA2, HTT, HUNK, ICAM1, ICOS, IFIH1, IFIT1, IFIT5, IFNA1, IFNA13, IFNA17, IFNA2, IFNA21, IFNA4, IFNA6, IFNAR1, IFNB1,
IFNG, IFNGR1, IFT43, IFT57, IGBP1, IGDCC3, IGF1, IGF2, IGF2BP1, IGHV3-11, IGHV3-15, IGHV3-43D, IGHV4-38-2, IGLL5, IKBKB, IKBKE, IKBKG, IKZF5, IL10, IL10RA, IL10RB, IL12RB1, IL13, IL16, IL17A,
IL17B, IL17RA, IL17RE, IL17REL, IL18, IL18BP, IL18R1, IL1A, IL1B, IL1R1, IL1RN, IL2, IL23A, IL23R, IL33R, IL4, IL4R, IL5, IL6, IL6R, ILK, ILKAP, ING2, ING3, INHA,
INHBA, INHBB, INHBC, INHBE, INPP4B, INPP5B, INPP5D, INPP5E, INPP5J, INPP5K, INPPL1, INS, INS-IGF2, INSYN2A, IP6K2, IQCB1, IRAK1, IRAK1BP1, IRAK2, IRAK3, IRAK4, IRF1, IRF3, IRF5, IRF6,
IRF7, IRS1, IRS2, IRS4, ISG15, ISLR2, ITCH, ITFG2, ITGAM, ITGB3, ITGB4, ITPKB, ITPKC, ITSN1, ITSN2, JAK2, JAZF1, JUN, KANK1, KAT2A, KAT2B, KAT5, KCNH2, KDF1, KDM1A,
KDM1B, KDM4A, KDM4C, KDM6A, KDM6B, KEAP1, KIAA1614, KIF11, KIF16B, KIF20B, KIF2A, KIF3A, KIF3B, KIF3C, KIF5A, KIF5B, KLF16, KLF6, KLF9, KLHDC1, KLHDC10, KLHDC2, KLHDC9, KLHL21, KLK3,
KLRB1, KMT2B, KMT2D, KNDC1, KPNA1, KPNA3, KPNA4, KRAS, KRT1, KRT14, KRT4, KRT5, LAMB3, LAMTOR3, LBX1, LCN2, LCP2, LDLR, LEFTY1, LEFTY2, LGALS4, LIF, LIG4, LINC02693, LIPJ,
LIPK, LLGL1, LLGL2, LMO2, LMTK2, LNX1, LNX2, LOC102724560, LONRF2, LONRF3, LORICRIN, LOX, LRGUK, LRIT1, LRIT3, LRRC1, LRRC7, LSM11, LTA, LTB, LTBR, LY96, LYL1, MACC1, MAD1L1,
MADCAM1, MAGED1, MAGI3, MALT1, MAP2K1, MAP2K2, MAP2K3, MAP2K4, MAP2K5, MAP2K6, MAP2K7, MAP3K1, MAP3K11, MAP3K14, MAP3K15, MAP3K2, MAP3K21, MAP3K3, MAP3K4, MAP3K5, MAP3K6, MAP3K7, MAP3K8, MAP4K4, MAPK1,
MAPK10, MAPK11, MAPK12, MAPK13, MAPK14, MAPK15, MAPK3, MAPK4, MAPK6, MAPK7, MAPK8, MAPK8IP3, MAPK9, MAPKAP1, MARCHF7, MAVS, MCL1, MCRS1, MDM2, MED15, MED4, MEF2C, MEF2D, MEFV, MELK,
MFSD1, MGAM, MIB1, MIB2, MINPP1, MKKS, MLF1, MLST8, MMP13, MMP14, MMP2, MMP9, MMUT, MOB4, MORF4L1, MPDZ, MRAS, MRPL16, MRPS34, MSMB, MSR1, MSTN, MSX1, MTMR6, MTOR,
MUC1, MUC12, MUC13, MUC17, MUC20, MUC3A, MUC4, MUC5AC, MUC5B, MX1, MXI1, MYC, MYD88, MYH10, MYH14, MYH9, MYL12A, MYL12B, MYL6, MYO1D, MYOD1, MYSM1, NAIP, NBPF3, NCF4,
NCK1, NCOA3, NCOR1, NCOR2, NDUFA13, NFATC1, NFKB1, NFKB2, NFKBIA, NFKBIB, NFKBIE, NFKBIL1, NFKBIZ, NFYB, NGF, NGFR, NHERF1, NHERF2, NHERF4, NIM1K, NIPA2, NKIRAS1, NKIRAS2, NKRF, NKX2-1,
NKX2-3, NKX3-1, NKX3-2, NLRC5, NLRP1, NLRP2, NLRP3, NLRP4, NLRX1, NME8, NOD1, NOD2, NODAL, NOS2, NOS3, NOTCH1, NOTCH2, NOTCH3, NOX1, NPAT, NPL, NR2C2, NR3C1, NRAS, NTF3,
NTF4, NTRK1, NUDC, NUMB, NUMBL, NUP153, NWD1, OCA2, OCRL, OGG1, OPA1, OPTN, OS9, OSBPL11, OTUD5, OTUD7B, OTULIN, OVOL1, PAF1, PAG1, PAK1, PAK2, PAK3, PAK4, PAK5,
PAPLN, PARD3, PARD3B, PARD6A, PARD6B, PARD6G, PASK, PATJ, PAX2, PCNP, PCSK1, PCSK5, PCSK7, PCSK9, PCYT1B, PDCD4, PDGFRB, PDLIM1, PDLIM2, PDP1, PDP2, PDPK1, PDRG1, PDZD11, PDZD2,
PDZD7, PDZK1, PDZK1IP1, PEBP1, PELI1, PELI2, PELI3, PFKFB1, PFKFB2, PFKFB3, PFKFB4, PGLYRP1, PGLYRP3, PGR, PHC3, PHF21A, PHLPP2, PHOX2B, PI3, PI4KA, PI4KB, PIAS1, PIAS2, PIAS4, PIDD1,
PIGA, PIH1D1, PIK3AP1, PIK3C2A, PIK3C2B, PIK3C2G, PIK3C3, PIK3CA, PIK3CB, PIK3CD, PIK3CG, PIK3R1, PIK3R2, PIK3R3, PIK3R4, PIK3R5, PIM1, PIM2, PIM3, PKD2L1, PKLR, PKM, PKN1, PKN2, PLA2G2A,
PLA2G4A, PLAU, PLCB1, PLCB2, PLCB3, PLCB4, PLCD1, PLCD3, PLCD4, PLCE1, PLCG1, PLCG2, PLCH1, PLCH2, PLCL1, PLCL2, PLCZ1, PLEK, PLG, PLOD1, PLXNB1, PMP22, PNISR, PNPLA3, POLL,
POLR1B, POLR2B, POLR3B, POTEF, POU3F1, PP2D1, PPARA, PPARG, PPARGC1A, PPARGC1B, PPEF1, PPEF2, PPHLN1, PPIA, PPID, PPM1A, PPM1B, PPM1D, PPM1E, PPM1F, PPM1G, PPM1K, PPM1L, PPM1N, PPP1CA,
PPP1CB, PPP1CC, PPP2CA, PPP2CB, PPP2R3C, PPP2R5A, PPP2R5B, PPP2R5C, PPP2R5D, PPP2R5E, PPP3CA, PPP3CB, PPP3CC, PPP3R1, PPP4C, PPP5C, PPP5D1P, PPP6C, PPTC7, PRDM1, PRDM4, PRKAA1, PRKAA2, PRKAB1, PRKCA,
PRKCB, PRKCD, PRKCE, PRKCI, PRKCQ, PRKCZ, PRKDC, PRKRA, PRKX, PRL, PRMT6, PRP4K, PRRT2, PSG1, PSMC6, PSMD1, PSMD10, PSMD9, PSME3, PSPC1, PTBP1, PTEN, PTGS2, PTK2, PTK2B,
PTPA, PTPN1, PTPN11, PTPN12, PTPN13, PTPN14, PTPN18, PTPN2, PTPN20, PTPN21, PTPN22, PTPN23, PTPN3, PTPN4, PTPN5, PTPN6, PTPN7, PTPN9, PTPRA, PTPRB, PTPRC, PTPRD, PTPRE, PTPRF, PTPRG,
PTPRH, PTPRJ, PTPRK, PTPRM, PTPRN, PTPRN2, PTPRO, PTPRQ, PTPRR, PTPRS, PTPRT, PTPRU, PTPRZ1, PXN, PYCARD, PYDC1, RAB11A, RAB11B, RAB11FIP3, RAB11FIP4, RAB12, RAB14, RAB25, RAB2A, RAB2B,
RAB39A, RAB39B, RAB42, RAB4A, RAB4B, RAB5A, RABEPK, RABGEF1, RABGGTB, RABL2A, RABL2B, RAC1, RAC2, RAC3, RACK1, RAD17, RAD21, RAD51, RAD51B, RAD51C, RAD51D, RAF1, RALA, RALB, RAMAC,
RANBP2, RAP1A, RAP1B, RAP2A, RAP2B, RAP2C, RAPGEF2, RARB, RASD1, RASD2, RASGRP1, RASGRP3, RASGRP4, RASL10A, RASL10B, RASL11A, RASL11B, RASL12, RASSF1, RASSF2, RASSF5, RASSF6, RASSF7, RB1CC1, RBCK1,
RBL2, RBM15, RCHY1, RCOR1, REG1A, REG1B, REL, RELA, RELB, REM1, REM2, REPIN1, RERG, RERGL, RESP18, RFC2, RFC5, RGS1, RGS10, RGS11, RGS12, RGS13, RGS14, RGS16, RGS17,
RGS18, RGS19, RGS2, RGS20, RGS21, RGS3, RGS4, RGS5, RGS6, RGS7, RGS8, RGS9, RHBDL3, RHEB, RHEBL1, RHOA, RHOB, RHOBTB1, RHOBTB2, RHOBTB3, RHOC, RHOD, RHOF, RHOG, RHOH,
RHOJ, RHOQ, RHOT1, RHOT2, RHOU, RHOV, RICTOR, RIGI, RIPK1, RIPK2, RIPK3, RIPK4, RIT1, RIT2, RNASEL, RND1, RND2, RND3, RNF11, RNF135, RNF138, RNF168, RNF31, RNF8, ROBO3,
RPAP3, RPL10, RPL10L, RPL7, RPS27A, RPS6, RPS6KA1, RPS6KA4, RPS6KB1, RPTOR, RRAD, RRAS, RRAS2, RWDD2A, S100A1, S100B, SAA1, SACM1L, SAMD5, SAMM50, SAMSN1, SARDH, SARM1, SASH1, SASH3,
SCAND1, SCRIB, SEC24A, SELE, SELENOS, SERPINA1, SERPINB2, SERPINB3, SERPINB4, SERPINB5, SETD1A, SFN, SFPQ, SGK1, SGK3, SH2D1A, SH2D1B, SH3PXD2A, SH3PXD2B, SHANK1, SHANK2, SHARPIN, SHC1, SHC2, SHC3,
SHC4, SHF, SHH, SHOC2, SIL1, SIRT1, SIRT2, SIRT6, SKP1, SKP2, SLC11A1, SLC11A2, SLC24A5, SLC2A14, SLC2A3, SLC2A4, SLC33A1, SLC35A1, SLC35B2, SLC45A2, SLC45A3, SLC71A1, SLC9A4, SLIT3, SLK,
SLMAP, SMAD2, SMAD3, SMAD4, SMAD5, SMAD7, SMARCA1, SMARCC1, SMARCC2, SMN1, SMN2, SNAP23, SNAP25, SNAP29, SNAP47, SNCA, SNX2, SOCS1, SOCS3, SOCS4, SOD2, SORBS1, SOS1, SOS2, SPAG6,
SPAST, SPG7, SPHK2, SPI1, SPINT1, SPN, SPON1, SPP1, SQSTM1, SRC, SRD5A2, SRPK1, SRPK2, SSH1, STAM, STAP2, STAT1, STAT2, STAT3, STAT4, STAT5A, STAT5B, STAT6, STK11, STK40,
STRADB, STRN3, STUB1, STX4, STXBP3, SUFU, SUGT1, SUMO1, SUMO2, SUV39H1, SUZ12, SYK, SYNJ1, SYNJ2, SYNJ2BP, SYNRG, TAAR1, TAB1, TAB2, TAB3, TAF7, TAF7L, TAMALIN, TANC1, TANC2,
TANK, TAX1BP1, TBC1D4, TBK1, TBKBP1, TBP, TBXA2R, TDP2, TEF, TEN1-CDK3, TERT, TGFB1, TGFB2, TGFB3, TGFBR1, TGFBR2, THAP1, THAP12, THBS1, THBS2, THEM4, THRB, TICAM1, TICAM2, TIFA,
TIGAR, TIMELESS, TIRAP, TLN1, TLN2, TLR1, TLR10, TLR2, TLR3, TLR4, TLR5, TLR6, TLR7, TLR8, TLR9, TLX1, TMED4, TMED5, TMEM106B, TMEM9B, TMPRSS2, TMX1, TNF, TNFAIP3, TNFRSF10A,
TNFRSF10B, TNFRSF12A, TNFRSF13B, TNFRSF13C, TNFRSF17, TNFRSF19, TNFRSF1A, TNFRSF1B, TNFRSF25, TNFRSF4, TNFSF10, TNFSF11, TNFSF12, TNFSF13, TNFSF13B, TNFSF14, TNFSF15, TNIP1, TNIP2, TNKS, TNKS2, TNS1, TNS4, TOLLIP, TOMM70,
TONSL, TOP1, TP53, TP53BP1, TP53RK, TP63, TP73, TPM1, TPM2, TPX2, TRADD, TRAF1, TRAF2, TRAF3, TRAF3IP2, TRAF4, TRAF5, TRAF6, TRAF7, TRAFD1, TRAP1, TRAPPC9, TRIB1, TRIB2, TRIB3,
TRIM22, TRIM23, TRIM25, TRIM27, TRIM40, TRIM44, TRIM63, TRNT1, TRPA1, TRPC4AP, TRRAP, TSC2, TSLP, TSNAX, TSSK1B, TSSK2, TSSK3, TSSK4, TSSK6, TUBA1A, TUBA3C, TUBB, TUBB4A, TUBGCP2, UAP1,
UAP1L1, UBA1, UBA3, UBA52, UBB, UBC, UBE2A, UBE2B, UBE2C, UBE2D1, UBE2D2, UBE2D3, UBE2D4, UBE2E1, UBE2E2, UBE2E3, UBE2G1, UBE2I, UBE2J1, UBE2K, UBE2L3, UBE2L6, UBE2M, UBE2N, UBE2O,
UBE2R2, UBE2S, UBE2T, UBE2U, UBE2V1, UBE2V2, UBE2W, UBE2Z, UBE3A, UBP1, UBR1, UBR2, UBR4, UBTF, UCHL5, UGP2, UNC45A, USF1, USH1C, USP11, USP18, USP2, USP21, USP32, USP33,
USP4, VAMP1, VAMP2, VAMP3, VAMP7, VAMP8, VAPA, VAPB, VAV1, VAV2, VAV3, VCAM1, VEGFA, VOPP1, VPREB1, VPS35, VRK2, WAS, WASL, WBP4, WDR5, WDR64, WHRN, WNT1, WNT7B,
WRN, WWOX, XIAP, XPNPEP1, XPO1, XRCC3, YME1L1, YTHDC1, YTHDC2, YWHAB, YWHAE, YWHAG, YWHAH, YWHAQ, YWHAZ, ZBP1, ZBTB11, ZC3H7A, ZEB1, ZEB2, ZFHX3, ZFYVE1, ZFYVE19, ZMPSTE24, ZMYND11,
ZNF511, ZNF622, ZNF7, ZNF800, ZNF816

Kinase: CHUK (component of inhibitor of nuclear factor kappa B kinase complex)
